# SP1 (Sp1 transcription factor) (part 6 of 9)

Organism: Homo sapiens
Source: UniBind robust binding sites
Method: ChIP-seq peaks with a well-placed motif match, within 1000 bases of a transcription start site; from most of the collection's experiments

Genes with a site, most supported first, continued:
COXFA4L3, ENSG00000179362, GALK2, TRPM7, LOC128092252, TIPE3, SCG3, TMOD3, ATOSA, ENSG00000287500, ZNF280D, CCNB2, FAM81A, VPS13C, ENSG00000259251, USP3-AS1, C15orf61, IQCH-AS1, SPESP1, SPESP1-NOX5, HEXA, HEXA-AS1, ENSG00000260729, LOC646665, LOC100420930,
STRA6, ENSG00000275527, ENSG00000187812, ENSG00000291009, ETFA, AC027243.1, LINGO1-AS2, ARNT2, ARNT2-DT, MEX3B, UBE2Q2P6, ENSG00000290946, HOMER2, C15orf40, ENSG00000288850, TM6SF1, ENSG00000230373, ENSG00000291260, UBE2Q2P1, LINC00933, ACAN, ENSG00000259441, RN7SL346P, ENSG00000214433, ENSG00000289200,
PGPEP1L, ENSG00000259341, ALDH1A3-AS1, LRRK1, PCSK6, PRR35, WFIKKN1, MSLN, MIR662, MSLNL, GNG13, AC009041.1, SSTR5-AS1, TPSP2, CLCN7, NPW, PRSS33, GREP1, BICDL2, AC012676.1, AC012676.3, SHISA9, PKD1P6-NPIPP1, ENSG00000291272, BMERB1,
TMC7, ITPRIPL2, ENSG00000261427, TMC5, CCP110, NDUFAB1, PLK1, CACNG3, ENSG00000198106, ENSG00000289029, MVP, PPP4C, ENSG00000280211, STX1B, PRSS8, LOC105371200, TP53TG3GP, SHCBP1, MMP2, ENSG00000205361, ENSG00000291095, POLR2C, LOC388282, SLC38A7, BEAN1-AS1,
CA7, CES4A, ENSG00000289415, ZDHHC1, AC027682.2, AC027682.3, LCAT, ENSG00000289991, CDH3, CDH3-AS1, NIP7, COG8, AC009097.2, AC099508.1, LOC100506281, LINC01229, MAFTRR, CDYL2, ADAD2, ADAD2-AS1, USP10, C16orf95, C16orf95-DT, JPH3, LOC124903750,
ZNF469, ANKRD11-AS2, ENSG00000198211, DOC2B, LIAT1, LOC105371430, VPS53, RTN4RL1, TRPV3, NLRP1, ASGR1, TNK1, AC113189.1, FGF11, SOX15, CHD3, ENSG00000262730, HES7, SNORD118, AURKB, AC015908.2, ENSG00000289964, TEKT3, SNHG29, ENSG00000277108,
AC055811.3, ULK2, DHRS7B, KCNJ12, NOS2, NUFIP2, EFCAB5, ENSG00000266120, AC003101.2, TMEM98, MMP28, AC243829.1, MRPL45, AC006449.1, MIR4734, AC006449.6, LOC100287808, CWC25, MIR4727, ENSG00000265460, MED24, MIR6867, HAP1, STAT5B, STAT5A,
ATXN7L3-AS1, ENSG00000267750, DBF4B, EFTUD2, DNAAF19, CRHR1, TBX21, HOXB-AS3, SNF8, ENSG00000289021, ENSG00000251461, SAMD14, MYCBPAP, AC021491.1, ABCC3, MIR8059, AC005920.1, AC005920.3, COX11, STXBP4, TSPOAP1-AS1, ENSG00000290039, RAD51C, TEX14, IGBP1C,
AC005746.2, GH2, PRR29, KIF19, GRIN2C, SMIM5, UNK, MIR4738, UNC13D, CDK3, CYGB, SNHG16, AC015802.4, MGAT5B, LOC105371899, ENSG00000280122, LOC400622, RBFOX3, LOC124904072, LOC400627, CHMP6, LMTK1, AC115099.1, AC139530.1, ENSG00000262660,
MRPL12, MIR6787, UTS2R, EMILIN2, ENSG00000289061, ARHGAP28, ENSG00000266441, LAMA1, PTPRM, PPP4R1, APCDD1, GNAL, MC5R, ZNF519, ANKRD20A5P, CYP4F35P, GREB1L, SNRPD1, AC027449.1, LAMA3, AQP4, CHST9, DSC3, GALNT1, LOC124904288,
PSTPIP2, ARK2C, AC100778.2, CFAP53, MAPK4, C18orf54, STARD6, RAB27B, HMSD, ENSG00000266256, ZNF236, ZNF236-DT, ENSG00000286186, GZMM, HCN2, CIRBP-AS1, AC005256.1, ONECUT3, AC012615.4, PEAK3, AC092068.2, ZNF554, DOHH, MATK, SHD,
KHSRP, CD70, FBN3, EIF3G, ICAM3, ZNF563, FBXW9, MIR1199, ENSG00000267147, ADGRE5, SLC1A6, EPHX3, ENSG00000280412, CPAMD8, ENSG00000279300, SLC5A5, ENSG00000279617, SSBP4, GDF1, CERS1, ENSG00000269019, HAPLN4, ZNF626, ENSG00000269110, ZNF66,
ZNF493, GOLGA2P9, ENSG00000271149, AC074135.1, ZNF91, ZNF726, AC092279.1, VSTM2B-DT, LRP3, HPN, LGI4, ZFP82, ZNF382, ZNF527, ZNF571, AC011479.3, AC067969.2, CAPN12, AC011455.1, EID2B, AC011500.3, ENSG00000255730, GRIK5, ENSG00000267188, ZNF229,
CEACAM16-AS1, APOC1, GEMIN7, GIPR, FBXO46, ENSG00000291298, ENSG00000269151, ZNF541, ZNF114, ENSG00000268186, EMP3, GRWD1, MAMSTR, FGF21, PLEKHA4, AC011450.1, ENSG00000269469, MIR150, PRR12, ZNF473CR, ZNF473-AS1, ENSG00000289950, ENSG00000269495, KLK6, AC011483.1,
KLK11, ETFB, ZNF331, CACNG6, TTYH1, AC010327.5, AC010327.7, ENSG00000267706, IL11, ZNF579, ZNF582, ZNF582-DT, ZNF667-AS1, ZNF667, ZNF304, AC005261.2, ZNF551, ENSG00000269026, ZNF606, ZNF606-AS1, LOC124904784, ALKAL2, PXDN, ENSG00000290112, DCDC2C,
AC010907.1, SOX11, ENSG00000224128, RSAD2, CMPK2, ATP6V1C2, NTSR2, AC012456.2, WDR35, WDR35-DT, CIMIP2C, SPDYA, AC097724.1, EHD3, GALM, THUMPD2, C1GALT1C1L, KCNK12, NRXN1-DT, FANCL, AC007250.1, VPS54, LGALSL, ENSG00000223935, PROKR1,
AC016700.3, ANKRD53, CYP26B1, AC073046.1, ENSG00000257800, AC073263.1, EVA1A, ENSG00000186854, KCMF1, ENSG00000290085, RNF181, ENSG00000288858, REEP1, RNF103-CHMP3, ENSG00000287362, ITPRIPL1, ANKRD36, CRACDL, CREG2, IL1R1, IL18R1, POU3F3, AC018730.1, NCK2, MTLN,
PAX8-AS1, STEAP3, CNTNAP5, CNTNAP5-DT, LIMS2, WDR33, CCDC74B, CDRT15P3, NCKAP5-AS2, TMEM163, ENSG00000273537, ENSG00000277444, BAZ2B, BAZ2B-AS1, PLA2R1, AC019197.1, GALNT3, CERS6, BBS5, ENSG00000251569, CIRSR, SCRN3, ATP5MC3, HOXD11, ENSG00000237380,
HOXD1, HAGLR, MIR7704, PDE11A, ITGA4, CERKL, ENSG00000234595, SLC39A10, PGAP1, SATB2-AS1, SUMO1, PARD3B, INO80D, ENSG00000227946, IKZF2, FN1, ENSG00000230695, RPL37A, RPL37A-DT, WNT6, WNT10A, FEV, IHH, LOC105373888, CT75,
RNF228, AGFG1, MIR5703, C2orf72, AC009407.1, GBX2-AS1, RAMP1, ESPNL, AC124862.1, KIF1A, ANO7, PDCD1, TCF15, SDCBP2, ZNF343, PCED1A, VPS16, ITPA, ENSG00000289494, ENSG00000274949, ENSG00000182621, MKKS, AL050403.2, BFSP1, KAT14,
PET117, CFAP61, CRNKL1, INSM1, NKX2-2, LOC107985433, NOL4L-AS1, CDK5RAP1, ENSG00000288878, ACTL10, XPOTP1, MMP24, AAR2, TGIF2-RAB5IF, NDRG3, MANBAL, JPH2, PKIG, CCN5, RBPJL, SLC2A10, ENSG00000283529, ENSG00000290421, PTGIS, AL161937.1,
LINC01275, ADNP-AS1, PFDN4, DOK5, RAE1, ENSG00000274491, ENSG00000275069, ENSG00000225806, EDN3, PHACTR3, RPL7P3, NTSR1, BHLHE23, AL096828.1, BIRC7, CHRNA4, RTEL1, NRIP1, PAXBP1, EPCIP-AS1, ENSG00000237945, ATP5PO, ENSG00000226054, TTC3, PIGP,
KCNJ6, ERG, LCA5L, SH3BGR, AATBC, AGPAT3, ENSG00000230061, ITGB2, LINC00163, PEX26, AC016027.1, ENSG00000288683, TMEM191B, TBX1, SCARF2, LINC01637, AIFM3, LZTR1, AC002470.1, CCDC116, ENSG00000286129, IGLV1-47, ZNF280B, PRAME-AS, ENSG00000234928,
ENSG00000224277, MMP11, RASL10A, NEFH, MTFP1, SEC14L4, AC005005.3, EIF3D, C1QTNF6, RAC2, CDC42EP1, H1-0, POLR2F-AS1, PICK1, TMEM184B, DDX17, APOBEC3C, ENSG00000284554, APOBEC3F, SACK1F, TNFRSF13C, RRP7BP, ENSG00000274717, PARVB, PHF21B,
LOC107985535, WNT7B, ENSG00000197182, GRAMD4, MIR3667HG, CR559946.1, KLHDC7B, IL17RE, ATP2B2, TMEM40, CAND2, LINC00620, MRPS25, RFTN1, GOLGA4, GOLGA4-AS1, ACVR2B-AS1, AC006058.3, ZNF502, COL7A1, CELSR3, C3orf62, RBM5, SEMA3B, ENSG00000232352,
TUSC2, ENSG00000235058, TMEM115, AC096920.1, DOCK3, MIR4787, NEK4, CACNA2D3, ERC2, PRICKLE2, TAFA4, EIF4E3, C3orf38, CEP97, CD47, GTPBP8, AC074044.1, SPICE1, ENSG00000285943, SIDT1, QTRT2, CCDC191, POGLUT1, ADPRH, ENSG00000272967,
ILDR1, SEMA5B, ALDH1L1, ALDH1L1-AS2, LOC105374088, CHST13, ENSG00000285600, ENSG00000244300, MARK2P19, LOC124906284, LINC02014, PIK3R4, ASTE1, NEK11, AC080128.2, RAB6B, SLCO2A1, FAIM, RBP1, ZIC1, MBNL1, MME, MLF1-DT, GFM1, LXN,
B3GALNT1, TERC, Telomerase-vert, NLGN1, USP13, DNAJC19, DCUN1D1, LAMP3, DVL3, SENP2, P3H2, P3H2-AS1, FGF12, HES1, ENSG00000214145, FAM43A, ENSG00000260261, NAA50P2, ENSG00000226435, ENSG00000291192, TMEM271, NEUID, CPLX1, ENSG00000273179, NSG1,
ENSG00000286176, BLOC1S4, SORCS2, PSAPL1, CPZ, ZNF518B, ENSG00000287154, TAPT1, TAPT1-AS1, MED28, MED28-DT, ENSG00000288940, LIAS, RPL9, TMEM33, ENSG00000249771, BEND4, SLC10A4, OCIAD2, SGCB, NMU, CENPC, YTHDC1, CXCL1, ANXA3,
SCD5, PLAC8, ABCG2, ATOH1, AF213884.3, SLC9B2, PPA2, SGMS2, COL25A1, COL25A1-DT, GAR1, GAR1-DT, NEUROG2, NDST3, ARLN, TRPC3-AS1, HSPA4L, IL15, ENSG00000245112, HHIP-AS1, SLC10A7, ENSG00000288998, POU4F2, TLR2, CTSO,
GRIA2, TMEM144, DDX60, AC080188.1, HPGD, ENSG00000251584, GPM6A, WDR17, ENSG00000271538, CFAP97, ZFP42, ZDHHC11, NDUFS6, LOC124901165, LINC02226, MIR4458HG, AC091965.1, ENSG00000250106, ANKH, ENSG00000272057, BASP1, BASP1-AS1, PRDM9, LOC124900637, LOC124900957,
ENSG00000290548, ENSG00000177738, NIM1K, ISL1, ISL1-DT, CCNO-DT, ENSG00000248727, PDE4D-AS1, IPO11, TRIM23, TRAPPC13, SHLD3, FOXD1, GCNT4, JMY, FAM151B, FAM151B-DT, MEF2C-AS2, MEF2C, AC008840.1, GLRX, ENSG00000272523, ENSG00000289260, SLC25A46, EPB41L4A-DT,
REEP5, YTHDC2, COMMD10, ENSG00000271918, SNCAIP, ENSG00000272139, PPIC, PRDM6, PRDM6-AS1, CEP120, PHAX, C5orf63, ENSG00000279446, AC063976.1, PDLIM4, SHROOM1, LINC01843, PITX1-AS1, SLC25A48, ENSG00000164616, SMAD5, ENSG00000275646, AC008667.1, JAKMIP2, ARHGEF37,
SYNPO, GPX3, HAVCR2, MED7, UBLCP1, ENSG00000288764, RARS1, FBLL1, SLIT3, SPDL1, ENSG00000251670, MIR4634, SIMC1, EIF4E1B, ZFP2, HMGB3P22, AC008443.4, ENSG00000288840, ENSG00000233656, PHACTR1, ENSG00000145979, ENSG00000289257, RNF182, GMPR, STMND1,
KIF13A, LOC105374971, HFE, H4C8, ENSG00000289447, GUSBP2, ENSG00000287966, ZNF165, AL121944.1, HLA-G, HCG4P8, HLA-H, ENSG00000230521, TRIM26, ENSG00000271581, DDX39B, DDX39B-AS1, ENSG00000225914, COL11A2, PFDN6, WDR46, GRM4, PACSIN1, CLPSL2, MAPK13,
MDGA1, TDRG1, LINC00951, FOXP4-AS1, MDFI, UBR2, PEX39, PEX6, DNPH1, CRIP3, ENSG00000231881, CDC5L, ENSG00000271857, CLIC5, PLA2G7, C6orf141, CILK1, ELOVL5, HMGCLL1, BAG2, ENSG00000226803, B3GAT2, OOEP, ENSG00000290002, DDX43,
CD109, CD109-AS1, HTR1B, ME1, PRSS35, MRAP2, ENSG00000213204, CFAP206, PM20D2, PM20D2-AS1, PNISR, ENSG00000228506, SIM1, LIN28B, RSPO3, L3MBTL3, AKAP7, MED23, ENPP3, LINC01013, MYB, PERP, ENSG00000232618, PEX3, ADAT2,
RAB32, ADGB, ADGB-DT, SASH1, UST, LATS1, LOC645967, LOC115308161, EZR-AS1, AL627422.2, ENSG00000112541, TBXT, LNCDAT, FRMD1, ERMARD, DYNLT2, GPER1, AC102953.2, MIR4648, CARD11, AC092428.1, MMD2, RBAK, RBAK-RBAKDN, AC006483.2,
CCZ1, CCZ1B, VWDE, MEOX2, TWIST1, AC003986.3, RAPGEF5, ENSG00000253552, HOXA5, ENSG00000196295, CRHR2, BMPER, ENSG00000231916, CAMK2B, ENSG00000218586, TMEM248, SBDSP1, POM121, AC211476.2, NSUN5, AC211433.2, SEMA3D, ABCB4, MTERF1, LOC112267986,
AKAP9, PPP1R9A, PON3, ENSG00000290101, ZBED8L, TRIM4, TRIM56, NAT16, COL26A1, POLR2J, RASA4B, PSMC2, SMIM30, ENSG00000289630, TES, ENSG00000004866, ST7-OT4, ENSG00000277583, ST7-AS1, ENSG00000273596, ENSG00000288635, CTTNBP2, CPED1, FEZF1, TMEM229A,
AC006148.1, GRM8, LRRC4, PRRT4, KCP, TMEM209, MEST, PLXNA4, SVOPL, UBN2, PARP12, KDM7A, KDM7A-DT, SLC37A3, TRPV6, EPHA1, CNTNAP2, ZNF767P, ACTR3C, LRRC61, ENSG00000188707, ENSG00000289052, SMARCD3, AC005486.1, WDR86,
AC004863.1, ENSG00000288985, ENSG00000289473, ENSG00000289036, SOX7, FAM167A, ENSG00000269954, ENSG00000284610, ENSG00000290829, MICU3, ENSG00000289225, GFRA2, DMTN, AC105046.2, RHOBTB2-AS1, TNFRSF10D, CHMP7, ENSG00000253390, DOCK5, ENSG00000287185, EBF2, SCARA3, CCDC25, PBK, LOC100130612,
INTS9, HMBOX1, PPP2CB, ENSG00000271938, ENSG00000289603, POMK, ATP6V1H, SDR16C5, FAM110B, UBXN2B, CLVS1, NKAIN3, TTPA, SLCO5A1-AS1, KCNB2, RDH10-AS1, HNF4G, ZFHX4, ZFHX4-AS1, PEX2, ENSG00000288756, STMN2, SNX16, LINC02235, MMP16,
ENSG00000253553, RUNX1T1, CIBAR1, CIBAR1-DT, GEM, RAD54B, GDF6, NIPAL2, KCNS2, SNX31, ENSG00000253395, RIMS2, CCN3, HAS2, NDUFB9, TATDN1, MTSS1, GPR20, LOC124902031, ENSG00000289411, LY6K, LYPD2, LY6S-AS1, LY6H, ENSG00000181135,
EXOSC4, AC109322.1, ENSG00000290230, SCX, SCRT1, SLC1A1, AL162386.2, BNC2, CNTLN, ENSG00000231909, CAAP1, IFT74-AS1, PRSS3, UBAP2, ENSG00000288949, ARID3C, ATP8B5P, HRCT1, TRMT10B, ENTREP1, CFAP95, CFAP95-DT, ENSG00000289159, PCSK5, RASEF,
AL499602.1, S1PR3, MIR3153, ENSG00000285907, SYK, CENPP, NOL8, FGD3, PTPDC1, FOXE1, PTCSC2, GABBR2, NR4A3, NIPSNAP3B, ENSG00000289987, PTGR1, SLC31A2, AKNA, NEK6, AL162586.2, PHYHD1, AL391056.2, HMCN2, MIR4669, LOC101928525,
LHX3, CR392000.2, CARD9, ENSG00000289701, LINC01451, LCN10, LCN12, GRIN1, SSNA1, ANAPC2, BX255925.1, SHROOM2, HCCS, HCCS-DT, LANCL3, XK, LOC124905176, SYN1, ZNF630, AC244636.3, SLC35A2, RNU6-722P, CCDC120, ENSG00000227486, ZXDA,
YIPF6, ENSG00000289038, NALF2, OGT, PHKA1, MAGEE1, XKRX, TMSB15A, BEX3, DNAAF6, NUP62CL, FRMPD3, NCBP2L, NKRF, ENSG00000289864, RBMX2, GPC3, MAMLD1, ARHGAP4, AC245140.3, FAM50A, PLXNA3, PRKY, TTTY14, AL645608.5,
MIR200B, MIR200A, MIR429, AL390719.2, TTLL10, C1QTNF12, AL162741.1, MIR6727, AURKAIP1, MMEL1-AS1, ENSG00000227589, AL365255.1, AL031848.1, LNCTAM34A, DFFA, ENSG00000272078, RNU5E-1, AL021155.5, SLC25A34, SPEN, SPEN-AS1, ENSG00000237276, RNU1-5P, PADI3, ENSG00000280222,
AKR7A3, MICOS10, CDA, ENSG00000289014, TCEA3, GRHL3, ENSG00000284657, ENSG00000261349, CATSPER4, ZPLD2P, LIN28A, MAP3K6, RAB42, PTPRU, NKAIN1, FABP3, ZBTB8A, CSMD2, C1orf94, GJB5, COL8A2, LSM10, AL596257.1, MIR6732, RSPO1,
ENSG00000273637, NT5C1A, COL9A2, EXO5, ENSG00000238287, EDN2, TMEM125, IPO13, ENSG00000288573, ENSG00000290041, BTBD19, RNU5E-6P, CCDC17, LURAP1, LRRC41, UQCRH, PDZK1IP1, TAL1, DMRTA2, AL513218.2, LRP8, ENSG00000225675, SLC25A3P1, LDLRAD1, TACSTD2,
ATG4C, ROR1, LINC01359, ENSG00000234383, WLS, ANKRD13C, ANKRD13C-DT, PTGER3, ST6GALNAC5, AK5, ADGRL2, ENSG00000233008, CCN1, ZNHIT6, CDC7, EPHX4, ENSG00000289483, ALG14, PLPPR4, RTCA, ENSG00000224616, COL11A1, CELSR2, ENSG00000228703, KCNA2,
CEPT1, DRAM2, KCND3, LINC01750, SYT6, ATP1A1-AS1, SPAG17, LOC105378930, ENSG00000226067, ENSG00000281741, RNVU1-4, NBPF15, NBPF20, LOC124904613, ENSG00000287978, RNVU1-27, PDE4DIP, TARS2, ADAMTSL4-AS2, GOLPH3L, ANXA9, MLLT11, AL592424.1, PIP5K1A, PSMB4,
S100A14, S100A1, S100A13, ENSG00000231827, AL358472.3, TDRD10, SHE, THBS3, KHDC4, PAQR6, GLMP, AL590666.4, AL590666.3, PEAR1, NECTIN4, AL831711.1, ENSG00000254706, PIGC, ENSG00000273062, ENSG00000227141, TDRD5, FAM163A, KIAA1614, LAMC2, ASCL5,
LMOD1, CNTN2, C1orf116, CD34, ENSG00000284237, UTP25, ENSG00000237980, PROX1-AS1, PROX1, GPATCH2, SPATA17, RAB3GAP2, MARK1, DISP1, CNIH3, CNIH3-AS2, MIXL1, ITPKB, LOC101927401, H2AC25, H2BC26, RNA5SP162, RNA5S6, RNA5SP18, RN7SKP276,
ACTA1, TRIM67, RGS7, LOC124904601, PLD5, LINC02774, KIF26B, LINC02897, TRIM58, ZNF692-DT, TUBB8, ENSG00000233021, AL157709.1, CALML5, SFMBT2, ITIH5, CELF2, RPP38, RPP38-DT, FAM171A1, ST8SIA6, STAM, STAM-DT, SLC39A12, PLXDC2,
LOC124902388, ENSG00000279631, ARMC3, C10orf67, C10orf67-AS1, KIAA1217, LOC101929073, ENSG00000236894, AL390961.1, KIF5B, CCDC7, ENSG00000286409, ZNF37A, ENSG00000283930, CXCL12, ENSG00000226964, PRKG1, SLC16A9, CCDC6, ENSG00000254271, CDK1, TMEM26-AS1, DDX21, NPFFR1, LINC02622,
CDH23, ENSG00000289592, COMTD1, ZNF503-AS1, ENSG00000233313, LRMDA, AC010997.2, KCNMA1, POLR3A, LINC00856, AL512662.2, AL603756.1, SNCG, FAM25A, IFIT5, PANK1-AS1, AL358613.2, CYP26A1, PAWRP1, SFRP5, ENSG00000257582, OLMALINC, ENSG00000289301, LBX1, LBX1-AS1,
POLL, DPCD, FGF8, PSD, MIR146B, PCGF6, CALHM3, NEURL1, AL360182.2, VWA2, SLC18A2, PRLHR, ATE1, ENSG00000226864, HMX2, NKX1-2, FP565171.1, VENTX, AL592071.1, IFITM3, AC137894.1, LRRC56, LMNTD2-AS1, CDHR5, SCT,
DRD4, AP006623.1, AC068580.5, TNNI2, AC051649.1, LSP1, TSPAN32, C11orf21, SLC67A1-AS, CARS1, AC108448.3, LOC101927708, ENSG00000284639, TRIM34, TRIM5, AC091564.5, DCHS1, SYT9, LMO1, TMEM9B, ENSG00000254860, SCUBE2, LINC02709, AC011092.3, PDE3B,
LDHC, ANO3, ENSG00000177447, MPPED2, ENSG00000285283, ENSG00000273677, LMO2, RAG1, TRAF6, ENSG00000280331, SYT13, ENSG00000254427, AGBL2, AP002893.1, GLYATL1, PRPF19, ENSG00000257052, GNG3, CHRM1-AS1, ZFTA, FLRT1, AP000721.2, CATSPERZ, MIR1237, PYGM,
DPF2, OVOL1, CST6, CD248, CTSF, ENSG00000213409, C11orf86, PTPRCAP, CABP4, CABP2, ACY3, AP003555.2, AP000879.2, KLHL35, MYO7A, GDPD4, KCTD14, CCDC90B, ENSG00000255234, CCDC83, ENSG00000279742, DEUP1, MIR1260B, GUCY1A2, ENSG00000240652,
HOATZ, LAYN, CRYAB, HSPB2, HSPB2-C11orf52, HTR3A, RBM7, C11orf71, ENSG00000255663, ENSG00000236437, ENSG00000235910, FOXR1, DRC12, ENSG00000245385, THY1, LOC107984399, POU2F3, KIRREL3-AS3, FLI1, BARX2, ENSG00000287426, ST14, JAM3, KCNA1, NTF3,
TNFRSF1A, LPAR5, AC125494.3, SLC2A14, YBX3, MANSC1, FAM234B, WBP11, C12orf60, RERG, TMTC1, YARS2, AC087588.3, CNTN1, NELL2, SLC38A4, CCNT1, AC011603.3, DHH, PRPH, FAIM2, BIN2, AC068987.2, TMDD1, ANKRD33,
SMIM41, KRT7, ENSG00000257830, PFDN5, ENSG00000288663, HOXC6, SMUG1, RPS26, AC034102.3, PAN2, RBMS2, SNORD59A, TAC3, SHMT2, AC137834.2, ARHGAP9, TMBIM4, ENSG00000228144, NUP107, LOC100507250, ENSG00000258168, TRHDE, ENSG00000236333, LINC02882, ALX1,
PLXNC1, NUP37, PARPBP, ASCL4, TMEM119, CCDC63, CFAP73, ENSG00000257935, HSPB8, CCDC60, MIR7107, AC084018.2, SETD1B, CFAP251, DNAH10, ENSG00000178882, AC073578.2, GALNT9, ENSG00000255916, ENSG00000280287, ZNF26, ANHX, GJB6, AL391560.2, FLT3,
AL353648.1, N4BP2L2, KL, RFC3, DCLK1, SPART-AS1, SPART, CCNA1, EXOSC8, PROSER1, NHLRC3, LHFPL6, KBTBD7, EPSTI1, AL138963.4, PPP1R26P1, MLNR, RCBTB1, RPS4XP16, ENSG00000250299, ENSG00000273784, ENSG00000232380, KLF12, CLN5, ENSG00000283208,
AL162493.1, ENSG00000225530, AL354811.1, ENSG00000289878, SOX21-AS1, CLDN10, HS6ST3, FGF14-IT1, FGF14-AS2, COL4A2, COL4A1, SOX1-OT, F7, KLHL33, ENSG00000259003, ENSG00000259054, PSMB5, JPH4, CIDEB, LTB4R, STXBP6, FOXG1, PRKD1, COCH, NPAS3,
INSM2, RALGAPA1, RN7SL1, LRR1, ENSG00000258568, ENSG00000214900, ENSG00000289531, NIN, AL133485.3, LOC124903317, CNIH1, TBPL2, PSMA3, PSMA3-AS1, GPR135, LRRC9, AL133299.1, AL049874.3, SYT16, CHURC1-FNTB, CHURC1, ATP6V1D, EIF2S1, TMEM229B, SMOC1,
MIDEAS-AS1, ENSG00000289918, ENSG00000284959, AL136040.2, FLRT2, KCNK10, SPATA7, PSMC1, LINC00642, LINC02317, DGLUCY, PRIMA1, CCDC197, LINC02299, ENSG00000225746, AL355836.2, ENSG00000259515, EXOC3L4, ENSG00000289917, ENSG00000259374, LINC00605, AL132712.1, TDRD9, AL512357.2, TMEM179,
LINC02280, AL583722.2, PLD4, MIR6765, ENSG00000254279, IGHV4-4, GOLGA8CP, SNRPN, GABRA5, GABRG3, ENSG00000260159, GOLGA8G, ENSG00000248334, GOLGA8M, APBA2, NSMCE3, ENTREP2, LCIIAR, GREM1-AS1, CDIN1, PLCB2, CCDC9B, C15orf62, ENSG00000259838, MIR4310,
ZNF106, SPG11, AFG2B, LOC105370802, SEMA6D, AP4E1, ENSG00000273674, LOC101928499, POLR2M, ALDH1A2, ENSG00000259285, FOXB1, ENSG00000289162, TLN2, CA12, RASL12, IGDCC4, MEGF11, SKOR1, RNU6-1, ITGA11, EWSAT1, THSD4, CT62, ISLR2,
LOC124903523, MPI, SCAMP5, PPCDC, ENSG00000260483, ENSG00000260776, ENSG00000290665, DNAJA4, DNAJA4-DT, CRABP1, CHRNA3, ANKRD34C-AS1, MINAR1, CTXND1, ENSG00000259461, RAMAC, UBE2Q2P12, LOC102724135, NTRK3, MRPS11, MRPL46, POLGARF, LOC105371031, MESP2, AP3S2,
FES, FAM174B, MIR1469, ENSG00000259236, HBQ1, LUC7L, ARHGDIG, MIR5587, NHLRC4, RHBDL1, Z92544.2, PERCC1, ENSG00000279930, TMEM204, IGFALS, HS3ST6, BRICD5, AC106820.4, PRSS21, PRSS30P, PRSS22, AC003965.2, IL32, AC108134.3, GLIS2-AS1,
AC020663.2, ENSG00000285952, NOMO1, PKD1P3, AC138932.2, MIR3180-1, MYH11, NOMO2, ENSG00000260430, AC130456.4, AC005632.6, SCNN1B, PALB2, DCTN5, TNRC6A, AC133552.5, IL21R, GSG1L, ENSG00000261832, AC133550.2, SPNS1, ENSG00000261067, AC009133.2, DOC2A, ZNF629,
ITGAX, RNA5-8SP2, AC018558.1, ENSG00000269622, LOC105371240, ADCY7, TOX3, MPHOSPH10P1, ENSG00000261804, RPGRIP1L, FTO, AC018553.2, IRX6, GNAO1, GNAO1-DT, MT1E, MT1A, CIAPIN1, COQ9, ADGRG3, AC092118.2, GINS3, AC009118.2, HSF4, E2F4,
SLC9A5, ENKD1, C16orf86, AC126773.6, FCSK, ENSG00000240338, ADAT1, VAT1L, SDR42E1, CIBAR2, MIR5093, FOXL1, AC134312.3, AC134312.4, MIR4722, PABPN1L, DPEP1, ENSG00000262434, HIC1, AC006435.1, MIR6776, P2RX5, MYBBP1A, GGT6, CHRNE,
SLC52A1, ZFP3, ZFP3-DT, ENSG00000279812, GPS2, TNFSF13, SNORA48, TMEM88, ALOX15B, ENSG00000275011, ALOX12B, MIR4314, MIR4521, CCDC42, MFSD6L, MYOCD, LRRC75A, ENSG00000290056, RAI1, MIR1180, SLC47A1, AC015726.2, SPECC1-DT, KRT18P55, GOSR1,
ENSG00000278977, ENSG00000277511, AC026620.1, AC079336.1, AC079336.4, ENSG00000279781, SLFN13, AC243773.1, HNF1B, LOC101929494, LOC105371762, LRRC37A11P, ENSG00000266013, PLXDC1, ENSG00000280177, MED1, IKZF3, ENSG00000279806, TNS4, TBC1D3P7, KRT16, KRT17, HSPB9, RAMP2, RAMP2-AS1,
PSME3, WHSC1L2P, ASB16, FMNL1-AS1, ENSG00000264589, MAPT-IT1, ENSG00000261575, ENSG00000291018, GOSR2, ENSG00000261886, ENSG00000262633, KPNB1-DT, OSBPL7, SKAP1, HOXB2, HOXB7, HOXB8, AC091179.1, IGF2BP1, AC091133.3, RNU6-826P, ENSG00000279036, DLX3, ENSG00000250282, AC002401.1,
MRPL27, EME1, CHAD, ANKRD40CL, CA10, COIL, MRPS23, MKS1, LPO, LOC105371841, MIR142HG, LOC124904154, PPM1E, GDPD1, TUBD1, RPS6KB1, AC025048.1, AC005901.1, CD79B, ENSG00000285947, ICAM2, ENSG00000265982, CACNG4, AC005544.2, FAM20A,
FADS6, NUP85, AC016168.4, AC021683.6, TMEM235, LINC01993, C1QTNF1-AS1, MIR4739, LINC02078, AC100791.1, LINC01978, NPTX1, ENSG00000280351, LINC03048, ENSG00000279692, AC110285.4, ENSG00000289182, FSCN2, GCGR, AC145207.2, NPB, CD7, AC132938.1, MIR4525, MIR8078,
ROCK1P1, THOC1, ENSG00000263884, AP001178.1, ENSG00000265179, AP002478.2, EPB41L3, TMEM200C, LOC121725015, AP001021.3, LINC00668, ENSG00000263627, ANKRD62, LOC100533852, AP005264.1, ENSG00000260302, AP006261.1, AC091588.1, TTC39C-AS1, DTNA, LOC105372068, CELF4, ST8SIA5, ST8SIA5-DT, ZBTB7C,
SNORD58A, RPL17-C18orf32, RPL17, SNORD58B, LIPG, ELAC1, ENSG00000267699, ZNF532, SERPINB5, DOK6, TSHZ1, KCNG2, ENSG00000282508, CIMAP1D, MIR3187, AZU1, ELANE, AC005391.1, GRIN3B, AC012615.2, MIR1909, REXO1, LOC100288123, AMH, MIR7108,
AC005262.2, GNA15, CELF5, TEKTIP1, ENSG00000267436, RAX2, SNORD37, CREB3L3, MIR4747, PTPRS, PRR22, ENSG00000267157, ENSG00000268149, ENSG00000267332, ZNF266, ENSG00000287275, ZNF560, AC008567.2, ZNF426, ZNF426-DT, C3P1, P2RY11, ICAM1, ZGLP1, ENSG00000267082,
CNN1, ZNF763, BEST2, JUNB, GADD45GIP1, ENSG00000267512, ENSG00000267598, MIR27A, MIR23A, MIR24-2, AC011509.2, ADGRE2, ENSG00000269516, ENSG00000291059, CLEC4OP, CYP4F11, HSH2D, JAK3, IL12RB1, IQCN, NCAN, ZNF253, ZNF486, ZNF714, ZNF708,
ZNF492, ZNF675, RPSA2, TDRD12, SLC7A10, CHST8, UBA2, LOC124904695, ENSG00000268751, ENSG00000270876, ENSG00000288942, ENSG00000289845, GAPDHS, HSPB6, CLIP3, COX7A1, ZNF529, ZNF529-AS1, ZNF790, ZNF345, ENSG00000291239, LINC01535, ZNF573, RINL, CCER2,
ACP7, NCCRP1, SYCN, ENSG00000268510, SUPT5H, DLL3, SELENOV, EID2, TTC9B, CD177, LYPD3, PLAUR, ZNF230, ZNF230-DT, ZNF233, ZNF235, ZNF112, ENSG00000267173, ZNF285, ENSG00000252200, APOC1P1, MEIOSIN, DMPK, RSPH6A, PPP5C,
CCDC8, PTGIR, GNG8, CABP5, GRIN2D, SULT2B1, PTH2, ADM5, MIR4750, IZUMO2, TMEM277P, KLK7, IGLON5, C19orf84, ZNF175, ENSG00000289967, LINC01530, ZNF615, ZNF432, AC011468.5, ZNF702P, CACNG7, NDUFA3, OSCAR, TMC4,
MIR6804, ENSG00000276570, TMEM238, SBK3, AC006116.9, ZNF542P, ZIK1, ZNF776, ZNF586, ZNF552, ZNF256, SNTG2, SNTG2-AS1, AC010729.2, GRASLND, AC093904.1, NOL10, RN7SL832P, KCNF1, NBAS, VSNL1, OSR1, TTC32, ENSG00000271991, GDF7,
CIB4, KCNK3, CGREF1, SUPT7L, SLC4A1AP, SRD5A2, YIPF4, THADA, ENSG00000276670, AC093702.1, AC093833.1, AC009236.2, PRORSD1P, ENSG00000233723, ENSG00000271707, CCT4, EHBP1-AS1, ENSG00000226819, CNRIP1, ANTXR1, LINC01816, C2orf42, ADD2, FIGLA, RN7SL160P,
DUSP11, DGUOK-AS1, MRPL19, CTNNA2, SUCLG1, ENSG00000289076, VAMP5, ATOH8, MRPL35, SOWAHCP5, MAL, ENSG00000233850, ZNF2, ENSG00000289685, ZNF892, ENSG00000289370, LINC03052, ENSG00000291126, ANKRD36C, FAHD2B, ENSG00000279791, CHST10, TGFBRAP1, PAX8, ZNG1B,
LINC01191, AC110769.1, DPP10, DPP10-AS1, EN1, AC012363.1, LOC124907880, CLASP1, NIFK-AS1, AC012508.1, AC012508.2, LOC105373604, MIR4783, AMER3, LOC124907890, SMIM39, CCDC74A, AC103564.1, ENSG00000230992, GPR39, LYPD1, ENSG00000232606, ENSG00000287115, RBM43, CD302,
AC009961.4, LY75, LY75-CD302, ENSG00000236107, B3GALT1, AC073050.1, SPC25, LRP2, ENSG00000214369, METTL5, SLC25A12, AC078883.2, RAPGEF4, RAPGEF4-AS1, AC016737.2, SP9, ENSG00000280414, WIPF1, AC093459.1, HOXD10, CHROMR, ENSG00000237298, MIR1258, ZNF385B, ZNF804A,
LOC105373780, ZC3H15, ANKAR, INPP1, AC005540.1, TMEFF2, ANKRD44, ENSG00000225979, SF3B1, PLCL1, AOX1, ENSG00000237580, PTH2R, AC079610.1, MREG, DIRC3, MIR3131, RESP18, DES, AC009955.2, ENSG00000231802, SGPP2, DOCK10, DAW1, PID1,
SLC16A14, SP140L, NMUR1, NPPC, ENSG00000275157, ECEL1P2, ALPG, ECEL1, TWIST2, COPS9, GPR35, ENSG00000274977, MAB21L4, UICLM, ENSG00000215023, NEU4, LOC124905349, AL034548.1, SRXN1, SCRT2, ENSG00000270299, SLC52A3, SIRPA, AL117335.1, ENSG00000226644,
ENSG00000286022, AL121899.4, ENSG00000256566, IDH3B, ENSG00000228293, ENSG00000241690, C20orf141, HSPA12B, LINC01730, ADRA1D, SHLD1, LAMP5-AS1, AL354824.1, AL109837.2, AL160411.1, ENSG00000280229, ENSG00000258197, VSX1, FRG1CP, ENSG00000291100, ENSG00000282870, ENSG00000277112, ENSG00000290900, REM1, DEFB124,
TPX2, ENSG00000289492, MYLK2, DUSP15, ENSG00000226239, COMMD7, ENSG00000285382, ENSG00000289373, PPP1R16B, GDAP1L1, FITM2, HNF4A, RIMS4, DNTTIP1, WFDC3, ZSWIM1, SLC13A3, EYA2, LINC00494, ENSG00000231265, RIPOR3, TSHZ2, ENSG00000235415, APCDD1L, APCDD1L-DT,
RBBP8NL, LOC105372710, ENSG00000174403, MIR1-1, AL357033.3, SLCO4A1-AS1, MRGBP, ENSG00000272259, ENSG00000225978, HAR1B, ENSG00000274915, FLJ16779, COL20A1, SRMS, RTEL1-TNFRSF6B, ABHD16B, TPTE, HUNK, CFAP298, CFAP298-TCP10L, OLIG1, AP000697.1, B3GALT5, B3GALT5-AS1, FAM3B,
ENSG00000184012, AP001628.2, U2AF1, ENSG00000286549, HSF2BP, RRP1B, AP001053.1, ENSG00000289546, AIRE, SLX9, LINC01547, ENSG00000288842, AL133493.2, FTCD, SPATC1L, ENSG00000228404, AP000547.3, TPTEP1, ENSG00000290931, TUBA8, CLDN5, GP1BB, LINC02891, CCDC74BP1, HIC2,
IGLV6-57, IGLV1-44, ENSG00000253234, SLC2A11, AP000350.5, LOC105372969, ENSG00000285690, IGLL3P, SEZ6L, LOC105372971, ENSG00000278404, TTC28, CCDC117, AC000035.1, HORMAD2, HORMAD2-AS1, LIF-AS1, SEC14L6, ENSG00000225774, TCN2, RPS15AP37, SLC5A1, RFPL2, RTCB, SYN3,
Z82244.1, MB, MIR6819, CACNG2, ENSG00000234688, PVALB, Z82185.1, SSTR3, ELFN2, LGALS2, ENSG00000100101, NOL12, SLC16A8, BAIAP2L2, APOBEC3H, SHISA8, PHETA2, MPPED1, SMC1B, RIBC2, LOC730668, ENSG00000182257, ENSG00000241990, AL121672.3, TAFA5,
BRD1, BX539320.1, ENSG00000273137, DENND6B, ENSG00000224318, LRRN1, OXTR, SLC6A11, SLC6A1, TAMM41, FBLN2, GRIP2, EAF1, METTL6, DAZL, KCNH8, ENSG00000272554, NEK10, AC099535.2, RBMS3, SUSD5, ARPP21, STAC, ITGA9, EXOG,
CCK, AC018358.1, HHATL, GASK1A, LZTFL1, AC099782.2, PRSS50, ZNF589, TREX1, UCN2, ARIH2, ARIH2OS, RNF123, MST1, ENSG00000285685, CCDC66, AC137936.1, PTPRG, CADPS, PSMD6, PRICKLE2-DT, ADAMTS9, SAMMSON, LINC00877, LOC124909396,
SHQ1, GXYLT2, ZNF717, ROBO1, LINC02008, CHMP2B, HTR1F, LOC105377198, NSUN3, DHFR2, LINC01990, AC117509.1, LOC124909412, ARHGAP31, GPR156, PTOV1P1, WDR5B, ENSG00000242531, WDR5B-DT, PARP9, DTX3L, ENSG00000241439, ENSG00000289641, ENSG00000290035, ENSG00000288769,
ISY1, ISY1-RAB43, ENSG00000288996, COPG1, UBA5, ACAD11, SOX14, FOXL2, FOXL2NB, PLS1, PCOLCE2, AGTR1, ERICH6, ERICH6-AS1, ENSG00000242908, PLCH1, LINC00881, ENSG00000289409, RARRES1, LOC100287290, IL12A-AS1, SPTSSB, LRRC34, LRRIQ4, RPL22L1,
ZMAT3, ENSG00000240429, KLHL24, MIR1224, C3orf70, DGKG, AC112907.1, UBXN7-AS1, AC128709.1, ENSG00000250238, SLC49A3, AC139887.1, SPON2, EVC, ENSG00000289414, MRFAP1, HTRA3, ENSG00000284648, BOD1L1, MIR5091, PROM1, CCDC149, LGI2, TBC1D1, NSUN7
